conductive hearing impairment
Mus musculus (genes given as human orthologs), Harmonizome dataset MPO Gene-Phenotype Associations

An abnormality of vibrational conductance of sound to the inner ear leading to impairment of sensory perception of sound. (Human Phenotype Ontology, HP_0000405)

Link: http://www.informatics.jax.org/searches/Phat.cgi?id=MP:0006326
Set type: phenotype
Association: gene-phenotype associations from phenotyping studies of knockout mice
Measurement: association by various assays depending on phenotype

Genes (13):
NAGLU NOG TGIF1 EYA1 SALL1 RPL38 POU3F4 SALL4 TFAP2A DLX1 EMX2 SIX1 DNAJC5
